Gene set: Transitional B Cell (id:610)
Species: Homo sapiens
Database: Enrichr library HuBMAP ASCT plus B augmented w RNAseq Coexpression
Set type: marker genes of a cell type
Resource: https://hubmapconsortium.github.io/ccf-asct-reporter/

Genes (105):
- BCL7A (BAF chromatin remodeling complex subunit BCL7A)
- BLK (BLK proto-oncogene, Src family tyrosine kinase)
- BLNK (B cell linker)
- CD19 (CD19 molecule)
- CD24 (CD24 molecule)
- CD79A (CD79a molecule)
- CLEC17A (C-type lectin domain containing 17A)
- FCRL1 (Fc receptor like 1)
- FCRLA (Fc receptor like A)
- IGHA1 (immunoglobulin heavy constant alpha 1)
- IGHA2 (immunoglobulin heavy constant alpha 2 (A2m marker))
- IGHD (immunoglobulin heavy constant delta)
- IGHG1 (immunoglobulin heavy constant gamma 1 (G1m marker))
- IGHG2 (immunoglobulin heavy constant gamma 2 (G2m marker))
- IGHG3 (immunoglobulin heavy constant gamma 3 (G3m marker))
- IGHG4 (immunoglobulin heavy constant gamma 4 (G4m marker))
- IGHGP (immunoglobulin heavy constant gamma P (non-functional))
- IGHM (immunoglobulin heavy constant mu)
- IGHV1-18 (immunoglobulin heavy variable 1-18)
- IGHV1-24 (immunoglobulin heavy variable 1-24)
- IGHV1-69 (immunoglobulin heavy variable 1-69)
- IGHV1-69-2 (immunoglobulin heavy variable 1-69-2)
- IGHV2-26 (immunoglobulin heavy variable 2-26)
- IGHV2-5 (immunoglobulin heavy variable 2-5)
- IGHV2-70 (immunoglobulin heavy variable 2-70)
- IGHV3-11 (immunoglobulin heavy variable 3-11)
- IGHV3-13 (immunoglobulin heavy variable 3-13)
- IGHV3-15 (immunoglobulin heavy variable 3-15)
- IGHV3-21 (immunoglobulin heavy variable 3-21)
- IGHV3-23 (immunoglobulin heavy variable 3-23)
- IGHV3-30 (immunoglobulin heavy variable 3-30)
- IGHV3-33 (immunoglobulin heavy variable 3-33)
- IGHV3-48 (immunoglobulin heavy variable 3-48)
- IGHV3-49 (immunoglobulin heavy variable 3-49)
- IGHV3-53 (immunoglobulin heavy variable 3-53)
- IGHV3-7 (immunoglobulin heavy variable 3-7)
- IGHV3-74 (immunoglobulin heavy variable 3-74)
- IGHV4-34 (immunoglobulin heavy variable 4-34)
- IGHV4-39 (immunoglobulin heavy variable 4-39)
- IGHV4-59 (immunoglobulin heavy variable 4-59)
- IGHV5-51 (immunoglobulin heavy variable 5-51)
- IGHV5-78 (immunoglobulin heavy variable 5-78 (pseudogene))
- IGHV6-1 (immunoglobulin heavy variable 6-1)
- IGKC (immunoglobulin kappa constant)
- IGKV1-12 (immunoglobulin kappa variable 1-12)
- IGKV1-16 (immunoglobulin kappa variable 1-16)
- IGKV1-17 (immunoglobulin kappa variable 1-17)
- IGKV1-27 (immunoglobulin kappa variable 1-27)
- IGKV1-5 (immunoglobulin kappa variable 1-5)
- IGKV1-8 (immunoglobulin kappa variable 1-8)
- IGKV1-9 (immunoglobulin kappa variable 1-9)
- IGKV1D-39 (immunoglobulin kappa variable 1D-39)
- IGKV1D-8 (immunoglobulin kappa variable 1D-8)
- IGKV2-24 (immunoglobulin kappa variable 2-24)
- IGKV2-30 (immunoglobulin kappa variable 2-30)
- IGKV2D-28 (immunoglobulin kappa variable 2D-28)
- IGKV2D-29 (immunoglobulin kappa variable 2D-29)
- IGKV3-11 (immunoglobulin kappa variable 3-11)
- IGKV3-15 (immunoglobulin kappa variable 3-15)
- IGKV3-20 (immunoglobulin kappa variable 3-20)
- IGKV4-1 (immunoglobulin kappa variable 4-1)
- IGKV5-2 (immunoglobulin kappa variable 5-2)
- IGLC1 (immunoglobulin lambda constant 1)
- IGLC2 (immunoglobulin lambda constant 2)
- IGLC3 (immunoglobulin lambda constant 3 (Kern-Oz+ marker))
- IGLC7 (immunoglobulin lambda constant 7)
- IGLL5 (immunoglobulin lambda like polypeptide 5)
- IGLV1-40 (immunoglobulin lambda variable 1-40)
- IGLV1-44 (immunoglobulin lambda variable 1-44)
- IGLV1-47 (immunoglobulin lambda variable 1-47)
- IGLV1-51 (immunoglobulin lambda variable 1-51)
- IGLV2-11 (immunoglobulin lambda variable 2-11)
- IGLV2-14 (immunoglobulin lambda variable 2-14)
- IGLV2-23 (immunoglobulin lambda variable 2-23)
- IGLV2-8 (immunoglobulin lambda variable 2-8)
- IGLV3-1 (immunoglobulin lambda variable 3-1)
- IGLV3-10 (immunoglobulin lambda variable 3-10)
- IGLV3-19 (immunoglobulin lambda variable 3-19)
- IGLV3-21 (immunoglobulin lambda variable 3-21)
- IGLV3-25 (immunoglobulin lambda variable 3-25)
- IGLV4-60 (immunoglobulin lambda variable 4-60)
- IGLV4-69 (immunoglobulin lambda variable 4-69)
- IGLV5-45 (immunoglobulin lambda variable 5-45)
- IGLV6-57 (immunoglobulin lambda variable 6-57)
- IGLV7-43 (immunoglobulin lambda variable 7-43)
- IGLV7-46 (immunoglobulin lambda variable 7-46)
- IGLV8-61 (immunoglobulin lambda variable 8-61)
- IGLV9-49 (immunoglobulin lambda variable 9-49)
- JCHAIN (joining chain of multimeric IgA and IgM)
- KLHL14 (kelch like family member 14)
- MS4A1 (membrane spanning 4-domains A1)
- MZB1 (marginal zone B and B1 cell specific protein)
- NAPSB (napsin B aspartic peptidase (pseudogene))
- PAX5 (paired box 5)
- PNOC (prepronociceptin)
- POU2AF1 (POU class 2 homeobox associating factor 1)
- PRAMENP (PRAME N-terminal like, pseudogene)
- SOX4 (SRY-box transcription factor 4)
- SPIB (Spi-B transcription factor)
- TCL1A (TCL1 family AKT coactivator A)
- TLR10 (toll like receptor 10)
- TNFRSF13B (TNF receptor superfamily member 13B)
- TNFRSF13C (TNF receptor superfamily member 13C)
- TNFRSF17 (TNF receptor superfamily member 17)
- VPREB3 (V-set pre-B cell surrogate light chain 3)
